# rno-miR-708-3p

Organism: Rattus norvegicus
Source: miRDB v6.0
Method: targets predicted by MirTarget, scored from 50 to 100; a score above 80 is most likely real

Predicted targets, score 80 to 90 (22):
Abraxas2, Ccnb2, Ccp110, Chmp1b2, Cttnbp2, Cxxc5, Fam221a, Fmr1, Fnip1, Galnt5, Gprasp3, Gsr, Iyd, Lamp3, Mavs, Mb21d2, Polr1c, Prl6a1, Prss22, Rasl12, Unc79, Ywhab

Predicted targets, score 90 to 100 (12):
- Hexim1 (HEXIM P-TEFb complex subunit 1)
- Glb1l3 (galactosidase, beta 1-like 3)
- Siah1 (siah E3 ubiquitin protein ligase 1)
- Taf7l (TATA-box binding protein associated factor 7-like)
- Rhag (Rh-associated glycoprotein)
- Chuk (component of inhibitor of nuclear factor kappa B kinase complex)
- Strn3 (striatin 3)
- Zeb1 (zinc finger E-box binding homeobox 1)
- Tcf20 (transcription factor 20)
- Nf2 (NF2, moesin-ezrin-radixin like (MERLIN) tumor suppressor)
- Ciao2a (cytosolic iron-sulfur assembly component 2A)
- Slc26a3 (solute carrier family 26 member 3)
